Organism: Homo sapiens
Source: Gene Ontology annotations
Aspect: biological process
Evidence codes: IEA electronic annotation

Genes annotated directly (2):
- CASQ1 (calsequestrin 1): involved in, IEA
- PIK3CA (phosphatidylinositol-4,5-bisphosphate 3-kinase catalytic subunit alpha): involved in, IEA

Further genes annotated to more specific terms (7):
SCN5A, ACTN3, DMD, HDAC4, MYOG, FBXO32, DAG1

GO term: response to muscle inactivity
Any process that results in a change in state or activity of a cell or an organism (in terms of movement, secretion, enzyme production, gene expression, etc.) as a result of a muscle inactivity stimulus.
Identifier: GO:0014870
Parent terms: is a response to inactivity
Child terms with annotated genes: response to denervation involved in regulation of muscle adaptation (8)
